GO term: positive regulation of monocyte chemotactic protein-1 production
Species: Macaca mulatta
Database: Gene Ontology annotations
Description: Any process that activates or increases the frequency, rate, or extent of production of monocyte chemotactic protein-1.
Identifier: GO:0071639
Synonyms: positive regulation of CCL2 production; positive regulation of MCP-1 production
Parent terms: is a positive regulation of chemokine production; is a regulation of monocyte chemotactic protein-1 production
Regulates: positively regulates monocyte chemotactic protein-1 production
Aspect: biological process
Evidence codes: IEA electronic annotation; ISS sequence or structural similarity

Genes annotated directly (1):
- ADIPOQ (adiponectin, C1Q and collagen domain containing): involved in, IEA; ISS

Genes annotated directly: involved in, IEA (7):
- CLEC7A (C-type lectin domain containing 7A)
- IL1B (interleukin 1 beta)
- OAS1 (2'-5'-oligoadenylate synthetase 1)
- OAS3 (2'-5'-oligoadenylate synthetase 3)
- SELENOK (selenoprotein K)
- SYK (spleen associated tyrosine kinase)
- TRPV4 (transient receptor potential cation channel subfamily V member 4)
